microRNA set: pyrimidine nucleotide metabolic process
Species: Mus musculus
Database: miEAA, miRPathDB GO Biological process mature

microRNAs (2):
- mmu-miR-687
- mmu-miR-3113-5p
